protein localization to membrane
Danio rerio, Gene Ontology annotations

A process in which a protein is transported to, or maintained in, a specific location in a membrane.

Identifier: GO:0072657
Synonyms: protein localisation in membrane; protein localization in membrane
Parent terms: is a intracellular protein localization; is a localization within membrane
Child terms with annotated genes: protein localization to nuclear inner membrane (2); receptor clustering (15); protein localization to plasma membrane (51); postsynaptic density protein 95 clustering (2); neurotransmitter receptor transport to plasma membrane (6); protein localization to Golgi membrane (2); protein localization to ciliary membrane (3); protein localization to postsynaptic membrane (8)
Aspect: biological process
Evidence codes: IBA biological aspect of ancestor; IEA electronic annotation

Genes annotated directly (3):
- wdr19 (WD repeat domain 19): involved in, IEA
- gphna (gephyrin a): involved in, IEA
- gphnb (gephyrin b): involved in, IEA

Genes annotated directly: involved in, IBA (5):
- hps6 (HPS6 biogenesis of lysosomal organelles complex 2 subunit 3)
- nmt2 (N-myristoyltransferase 2)
- tm9sf4 (transmembrane 9 superfamily protein member 4)
- tm9sf5 (transmembrane 9 superfamily protein member 5)
- zmp:0000000755 (zmp:0000000755)

Further genes annotated to more specific terms (73):
- arl13a (ARF like GTPase 13A)
- arfrp1 (ARF related protein 1)
- prkci (protein kinase C, iota)
- ehd2a (EH domain containing 2a)
- rab41 (RAB41, member RAS oncogene family)
- dlg1b (discs large MAGUK scaffold protein 1b)
- zdhhc7 (zDHHC palmitoyltransferase 7)
- magi2a (membrane associated guanylate kinase, WW and PDZ domain containing 2a)
- golph3b (golgi phosphoprotein 3b)
- nherf2 (NHERF family PDZ scaffold protein 2)
- erbin (erbb2 interacting protein)
- vps35 (VPS35 retromer complex component)
- dlg2 (discs large MAGUK scaffold protein 2)
- phaf1 (phagosome assembly factor 1)
- pdzk1 (PDZ domain containing 1)
- lrrc7 (leucine rich repeat containing 7)
- neto1l (neuropilin (NRP) and tolloid (TLL)-like 1, like)
- smo (smoothened, frizzled class receptor)
- fcho2 (FCH and mu domain containing endocytic adaptor 2)
- arl5a (ARF like GTPase 5A)
- mrap2b (melanocortin 2 receptor accessory protein 2b)
- atp6ap1b (ATPase H+ transporting accessory protein 1b)
- ank2a (ankyrin 2a, neuronal)
- ank3b (ankyrin 3b)
- tspan33b (tetraspanin 33b)
- rilpl1 (Rab interacting lysosomal protein-like 1)
- tspan33a (tetraspanin 33a)
- sptbn4b (spectrin, beta, non-erythrocytic 4b)
- neto2b (neuropilin (NRP) and tolloid (TLL)-like 2b)
- efr3bb (EFR3 homolog Bb (S. cerevisiae))
- bbip1 (BBSome interacting protein 1)
- shisa7a (shisa family member 7a)
- ehd3 (EH domain containing 3)
- pals1a (protein associated with LIN7 1, MAGUK p55 family member a)
- lrrc4.1 (leucine rich repeat containing 4.1)
- shisa7b (shisa family member 7)
- rab34b (RAB34, member RAS oncogene family b)
- prepl (prolyl endopeptidase like)
- scrib (scribble planar cell polarity protein)
- neto2a (neuropilin (NRP) and tolloid (TLL)-like 2a)
- flot2a (flotillin 2a)
- zdhhc23b (zDHHC palmitoyltransferase 23b)
- dlg1a (discs large MAGUK scaffold protein 1a)
- agrn (agrin)
- nsfa (N-ethylmaleimide-sensitive factor a)
- rab13 (RAB13, member RAS oncogene family)
- lrrc4.2 (leucine rich repeat containing 4.2)
- ttc7b (tetratricopeptide repeat domain 7B)
- chrna1 (cholinergic receptor nicotinic alpha 1 subunit)
- blzf1 (basic leucine zipper nuclear factor 1)
- mrap2a (melanocortin 2 receptor accessory protein 2a)
- ank3a (ankyrin 3a)
- vamp7 (vesicle associated membrane protein 7)
- arl13b (ARF like GTPase 13B)
- trarg1a (trafficking regulator of GLUT4 (SLC2A4) 1a (gene/pseudogene))
- hycc1 (hyccin PI4KA lipid kinase complex subunit 1)
- ank2b (ankyrin 2b, neuronal)
- nherf1b (NHERF family PDZ scaffold protein 1b)
- tmem147 (transmembrane protein 147)
- sptbn1 (spectrin, beta, non-erythrocytic 1)
- si:dkey-228d14.5 (si:dkey-228d14.5)
- efr3ba (EFR3 homolog Ba (S. cerevisiae))
- dlg4b (discs large MAGUK scaffold protein 4b)
- sys1 (SYS1 golgi trafficking protein)
- grip1 (glutamate receptor interacting protein 1)
- pacs2 (phosphofurin acidic cluster sorting protein 2)
- rilpl2 (Rab interacting lysosomal protein-like 2)
- nup54 (nucleoporin 54)
- zdhhc3a (zDHHC palmitoyltransferase 3a)
- zfyve27 (zinc finger, FYVE domain containing 27)
- rab11a (RAB11a, member RAS oncogene family)
- pkp2 (plakophilin 2)
- flot1a (flotillin 1a)
